regulation of artery smooth muscle contraction
Sus scrofa, Gene Ontology annotations

Any process that modulates the frequency, rate or extent of artery smooth muscle contraction.

Identifier: GO:1905654
Parent terms: is a regulation of vascular associated smooth muscle contraction
Regulates: regulates artery smooth muscle contraction
Aspect: biological process
Evidence codes: IEA electronic annotation

Genes annotated directly (1):
- CALHM5 (calcium homeostasis modulator family member 5): involved in, IEA
